Regulator: Tgif2lx1 (TGFB-induced factor homeobox 2-like, X-linked 1)
Species: Mus musculus
Database: RegNetwork

Targets (1):
Ldb1
